# Hemometra

Organism: Homo sapiens
Source: Harmonizome dataset DISEASES Text-mining Gene-Disease Association Evidence Scores 2025
Set type: disease
Association: gene-disease associations from automated text-mining of biomedical literature
Measurement: association by text-mining

Genes (28):
- MAPK8IP1 (mitogen-activated protein kinase 8 interacting protein 1)
- INSM1 (INSM transcriptional repressor 1)
- AMH (anti-Mullerian hormone)
- OXT (oxytocin/neurophysin I prepropeptide)
- PTPRN (protein tyrosine phosphatase receptor type N)
- ADAMTS18 (ADAM metallopeptidase with thrombospondin type 1 motif 18)
- HOXD9 (homeobox D9)
- GNRH1 (gonadotropin releasing hormone 1)
- DDX59 (DEAD-box helicase 59)
- CRP (C-reactive protein)
- PIGY (phosphatidylinositol glycan anchor biosynthesis class Y)
- HOXA7 (homeobox A7)
- UTP25 (UTP25 small subunit processome component)
- NIPBL (NIPBL cohesin loading factor)
- WNT4 (Wnt family member 4)
- THNSL2 (threonine synthase like 2)
- PGAP2 (post-GPI attachment to proteins 2)
- GREB1L (GREB1 like retinoic acid receptor coactivator)
- INTU (inturned planar cell polarity protein)
- TMEM107 (transmembrane protein 107)
- C2CD3 (C2 domain containing 3 centriole elongation regulator)
- TCTN3 (tectonic family member 3)
- AFP (alpha fetoprotein)
- PIGO (phosphatidylinositol glycan anchor biosynthesis class O)
- PIGN (phosphatidylinositol glycan anchor biosynthesis class N)
- ACBD5 (acyl-CoA binding domain containing 5)
- MCU (mitochondrial calcium uniporter)
- CEACAM5 (CEA cell adhesion molecule 5)
